Organism: Gallus gallus
Source: miEAA, miRBase Seed family mature

microRNAs (1):
- gga-miR-1750

microRNA set: GAGGACC
